TGM1 (Homo sapiens): relations recorded in MSigDB transcription factor motif sets

TGM1 has its expression controlled by ATF3; JUN; LEF1; MAZ; MYOD1; TCF3; TCF4.